# allergy

Organism: Homo sapiens
Source: Harmonizome dataset GeneRIF Biological Term Annotations
Set type: biological term
Association: gene-biological term associations from literature-supported statements describing functions of genes
Measurement: association by literature curation

Genes (76):
IL13, CASP8, GRIA1, IFNGR1, E2F6, TNFRSF8, TNF, IL4, TPT1, AOC1, IL9, LAMC1, CXCL16, CCR7, TNFSF4, ADM, IL4R, DEFB1, IRAK4, HLA-A, TNFSF11, DOCK8, SOST, HLA-DQB1, COL4A1,
ADRB2, CD1D, TLR4, IFNL3, HLA-DRB1, FASLG, CCR3, IL18, FCER1A, NOS1, DPP4, IL17A, VEGFA, RNASE3, HLA-G, FLG, GAST, CCL11, IL10, VDR, HLA-B, CD14, GCG, TLR2, HRH2,
PRKCZ, FCGR2B, MTHFR, HLA-C, TNFSF8, ACP1, CD63, ITGB3, IFNG, HLA-DRA, LY86, CHI3L1, TGFB1, STAT6, CTLA4, S100A4, NPSR1, BMPR1B, MIR223, HNMT, TSLP, ACVR1, CASP9, CD164, FCGR2A,
ENPP3
